Organism: Homo sapiens
Source: miEAA, miRPathDB Reactome mature

microRNAs (5):
- hsa-miR-140-5p
- hsa-miR-152-3p
- hsa-miR-433-3p
- hsa-miR-4643
- hsa-miR-7109-3p

microRNA set: Signaling by activated point mutants of FGFR3
